# NFIB human tf ARCHS4 coexpression

Organism: Homo sapiens
Source: Enrichr library ARCHS4 TFs Coexp
Set type: genes whose expression correlates most with the named gene across public RNA-seq samples
Resource: http://amp.pharm.mssm.edu/archs4

Genes (299):
AC000041.10, AC007906.1, AC069257.6, AC083899.3, AC243756.1, ACMSD, ACSM6, ACVR2A, ADAMTS3, ADD2, ADGRB3, ADNP, AKAP9, AKT3, AL365202.1, AMER2, ANKRD20A19P, ANKRD20A5P, AP002962.1, APBA1, ARPP21, ASB4, ASXL3, ATCAY, ATP8A2,
ATRX, ATXN7L1, BCL11A, BCL11B, BICD1, BNIP3P13, BNIP3P18, BRD3, BTNL2, C2CD5, C3orf70, CA10, CACNA1E, CAMKV, CBX5, CCDC38, CCDC88A, CCSAP, CDH7, CDK5R1, CEP15, CEP95, CEP97, CLMP, CNTNAP2,
CNTNAP3, CORO2B, CPLANE1, CT62, CTC-559E9.6, CTD-2301A4.3, CTD-2554C21.2, CTTNBP2, CXADR, CYRIA, DAB1, DACT1, DCHS2, DCX, DLG2, DNAJB14, DNM1L, DOK6, DPYSL2, DYNAP, EEF1B2P7, EFCAB7, EFNA5, EFR3B, EIF4A1P11,
ELOVL6, EML1, ENOPH1, EPHA5, EPHA7, ETNK1, FAHD2P1, FAM110B, FAM171B, FAT4, FBXO25, FGF12, FKBP4P1, FLRT3, FOXG1, FXYD6, GARNL3, GDAP1, GDF5-AS1, GLCCI1, GLCE, GLRA2, GPR12, GRIA1, GRIA2,
GRIK2, GRIK3, GTF2IP9, GUCY1A2, HCRTR2, HDAC1P2, HMGB1P41, HNRNPA0, HYDIN2, INO80D, INSL4, INSR, IQCF3, JAKMIP2, JMJD1C, KAT6B, KATNAL2, KAZN, KCNQ3, KIDINS220, KRT17P5, KRT17P7, LDHAL6CP, LECT2, LIMCH1,
LLNLF-187D8.1, LMO3, LRP12, LRRC7, LRRTM4, LYSMD1, MAP1B, MAP2, MARCHF6, MARCKS, MARK3, MEF2C, MN1, MPPED2, MRPL37P1, MTCO2P19, MTCO2P27, MTF2, MYEF2, MYT1L, NAP1L5, NBEA, NDST3, NDST4, NEDD4L,
NELL1, NEUROD6, NHSL1, NOL4, NOL4L, NTRK3, NUDT3, NUP58, NXNL2, OGA, OPCML, OVGP1, PABPC1P11, PAK3, PDCL3P5, PFN1P8, PGAP1, PHACTR3, PHB1P19, PLXNA2, POGZ, PPEF1, PPFIA2, PPP2R3A, PRKCA,
PRKY, PTBP2, PTF1A, PUM2, RALGAPA1P1, RAPGEF2, RB1CC1, RBBP4, RBM17P2, RBM17P3, RFPL1, RGS7, RIMKLB, RP1-7G5.5, RP11-1017G21.3, RP11-114M5.1, RP11-138C24.2, RP11-195B21.3, RP11-201O14.2, RP11-203I2.2, RP11-212F11.1, RP11-268I9.1, RP11-280O24.3, RP11-43D4.2, RP11-455G16.1,
RP11-460E7.8, RP11-460G11.2, RP11-467J12.2, RP11-490K7.4, RP11-556O9.4, RP11-597G23.1, RP11-5P18.1, RP11-60E8.4, RP11-651P23.2, RP11-686G8.1, RP11-749H20.3, RP11-819M15.1, RP4-669P10.19, RP4-791K14.2, RP4-809F4.1, RP5-1147A1.1, RPL12P24, RPL23AP94, RPL31P58, RPL36AP41, RPS20P15, RPS4XP5, RUNX1T1, SAMD8, SETBP1,
SETP11, SEZ6, SGSM1, SH3GL2, SHANK2, SHISA2, SLC22A25, SLC24A2, SLC37A3, SLC44A5, SLC4A10, SLC6A15, SLCO3A1, SLCO5A1, SNAP91, SNX13, SNX27, SORBS2, SOX11, SOX4, SOX5, SPAG9, SRGAP1, SRGAP2B, SRGAP2C,
SRSF6, ST18, STMN1, SUGT1, SYT14, SYT6, TAF1L, TBC1D24, TCF4, TEX35, THAP12P9, THSD7A, TIAM2, TIGD1, TM2D1, TMC2, TMEM108, TMEM150C, TMEM270, TNKS, TP53BP1, TRMT9B, TTC3, TUB, TULP4,
UBA6, UBE3A, UBXN2B, UNC79, USP31, WNK3, XPR1, YPEL5P2, ZBTB18, ZC2HC1A, ZDHHC15, ZEB2, ZFPM2, ZNF160, ZNF234, ZNF286A, ZNF286B, ZNF431, ZNF471, ZNF484, ZNF519, ZNF548, ZNF814, ZPBP2
